regulation of lipid catabolic process
Homo sapiens, Harmonizome dataset GO Biological Process Annotations 2025

Any process that modulates the frequency, rate, or extent of the chemical reactions and pathways resulting in the breakdown of lipids. (Gene Ontology, GO_0050994)

Link: http://amigo.geneontology.org/amigo/term/GO:0050994
Set type: biological process
Association: gene-biological process associations from curated gene annotations
Measurement: association by literature curation

Genes (27):
- LONP2 (lon peptidase 2, peroxisomal)
- PRKAA1 (protein kinase AMP-activated catalytic subunit alpha 1)
- ABCD1 (ATP binding cassette subfamily D member 1)
- ALK (ALK receptor tyrosine kinase)
- TNF (tumor necrosis factor)
- RARRES2 (retinoic acid receptor responder 2)
- HCAR2 (hydroxycarboxylic acid receptor 2)
- CIDEC (cell death inducing DFFA like effector c)
- CIDEA (cell death inducing DFFA like effector a)
- ENDOU (endonuclease, poly(U) specific)
- IL1B (interleukin 1 beta)
- ANGPTL3 (angiopoietin like 3)
- SIRT6 (sirtuin 6)
- INS (insulin)
- HPGD (15-hydroxyprostaglandin dehydrogenase)
- APOC1 (apolipoprotein C1)
- APOC3 (apolipoprotein C3)
- TYSND1 (trypsin like peroxisomal matrix peptidase 1)
- APOA2 (apolipoprotein A2)
- ADRA2A (adrenoceptor alpha 2A)
- SCT (secretin)
- CLSTN3 (calsyntenin 3)
- SCARB2 (scavenger receptor class B member 2)
- BSCL2 (BSCL2 lipid droplet biogenesis associated, seipin)
- ABCB11 (ATP binding cassette subfamily B member 11)
- APOA5 (apolipoprotein A5)
- PDE3B (phosphodiesterase 3B)
